# positive regulation of transcription by RNA polymerase III

Organism: Aspergillus nidulans FGSC A4
Source: Gene Ontology annotations
Aspect: biological process
Evidence codes: IBA biological aspect of ancestor; IEA electronic annotation

Any process that activates or increases the frequency, rate or extent of transcription mediated by RNA polymerase III.

Genes annotated directly (2):
- ANIA_06575 (transcription factor TFIIIB subunit BDP1): involved in, IBA
- schA (serine/threonine protein kinase SCH9): involved in, IEA

Identifier: GO:0045945
Synonyms: positive regulation of transcription from Pol III promoter; positive regulation of transcription from RNA polymerase III promoter; up regulation of transcription from RNA polymerase III promoter; up-regulation of transcription from RNA polymerase III promoter; upregulation of transcription from RNA polymerase III promoter
Parent terms: is a regulation of transcription by RNA polymerase III; is a positive regulation of DNA-templated transcription
Regulates: positively regulates transcription by RNA polymerase III
